Pathway: Warfarin Action Pathway
Species: Homo sapiens
Database: SMPDB, Enrichment Map gene sets
Identifier: SMP0000268

Genes (20):
F5, KLKB1, PLAT, F9, F8, FGA, F12, PLG, FGG, F13B, F11, F3, VKORC1, GGCX, F13A1, F2, F10, FGB, COL1A1, F7
